Organism: Homo sapiens
Source: DisGeNET, all sources
Class: Neoplastic Process

Score below 0.1, mostly text-mined (26):
- FOSB (FosB proto-oncogene, AP-1 transcription factor subunit)
- WWTR1 (WW domain containing transcription regulator 1)
- ANG (angiogenin)
- ELANE (elastase, neutrophil expressed)
- FLT4 (fms related receptor tyrosine kinase 4)
- NR6A1 (nuclear receptor subfamily 6 group A member 1)
- CXCL1 (C-X-C motif chemokine ligand 1)
- ITGB3 (integrin subunit beta 3)
- NUCLEOLIN (nucleolin multifunctional protein)
- SERPINE1 (serpin family E member 1)
- ABCB1 (ATP binding cassette subfamily B member 1)
- PLA2G1B (phospholipase A2 group IB)
- PROX1 (prospero homeobox 1)
- RB1 (RB transcriptional corepressor 1)
- ROCK1 (Rho associated coiled-coil containing protein kinase 1)
- CCL2 (C-C motif chemokine ligand 2)
- VEGFA (vascular endothelial growth factor A)
- YWHAZ (tyrosine 3-monooxygenase/tryptophan 5-monooxygenase activation protein zeta)
- MOGS (mannosyl-oligosaccharide glucosidase)
- CD163 (CD163 molecule)
- PDPN (podoplanin)
- CAMTA1 (calmodulin binding transcription activator 1)
- INTU (inturned planar cell polarity protein)
- NOX4 (NADPH oxidase 4)
- COL18A1 (collagen type XVIII alpha 1 chain)
- PLB1 (phospholipase B1)

Disease: Hemangioendothelioma
UMLS: C0018915
